Post Stroke Depression
Homo sapiens, Harmonizome dataset DisGeNET Gene-Disease Associations

Link: https://www.disgenet.org/browser/0/1/0/C2938940
Set type: disease
Association: gene-disease associations curated from genetic association studies
Measurement: genetic association by data aggregation from genome-wide association and other genetic association studies

Genes (36):
ACAT1 BDNF CES1 CRP CXCL8 ENDOU EXOSC6 GDF15 GDNF GJA1 HTR2A HTR2C HTR3D IGF1 IL10 IL1B IL4 IL6 KCNK2 KDR MAOA MMP9 NEUROG3 NGF NGFR
NTRK2 PGF PIK3C2B PYCARD S100A10 SLC1A2 SLC6A4 SOAT1 TNF TYMS VEGFA
